tumor necrosis factor binding
Danio rerio, Gene Ontology annotations

Binding to tumor necrosis factor, a proinflammatory cytokine produced by monocytes and macrophages.

Identifier: GO:0043120
Parent terms: is a cytokine binding
Aspect: molecular function
Evidence codes: IBA biological aspect of ancestor

Genes annotated directly (1):
- si:ch211-112c15.8 (si:ch211-112c15.8): enables, IBA
